Structure: paraesophageal ganglion
Species: Drosophila melanogaster
Database: Alliance of Genome Resources curated wild-type expression
Description: Small ganglion of the embryonic/larval stomatogastric nervous system located on the right hand side of the larva, between the two brain hemispheres, behind the supraesophageal commissure. It is elongated, less compact than the hypoesophageal ganglion and occupies a more ventral position, closely attached to the esophageal wall. It contains 10-12 neurons.
Identifier: FBbt:00002635
Synonyms: EG; esophageal ganglion; esophageal ganglion 1; paraoesophageal ganglion
Parent terms: is a ganglion; is a anterior ectoderm derivative; part of embryonic/larval stomatogastric nervous system

Genes expressed here (9):
- ab (abrupt): (embryonic stage 15, in situ reporter) PMID:7884047; (embryonic stage 16, in situ reporter) PMID:7884047
- CG17544 (uncharacterized protein): (embryonic stage 15, RNA in situ); (embryonic stage 14, RNA in situ); 2 more
- CG5849 (uncharacterized protein): (embryonic stage 14, RNA in situ); (embryonic stage 16, RNA in situ); 2 more
- Dscam1 (Down syndrome cell adhesion molecule 1): (embryonic stage 17, immunohistochemistry) PMID:36454543; (embryonic stage 16, immunohistochemistry) PMID:36454543
- Ets65A (Ets at 65A): (embryonic stage 13, RNA in situ); (embryonic stage 15, RNA in situ); 2 more
- rau (rau): (embryonic stage 13, RNA in situ); (embryonic stage 16, RNA in situ); 2 more
- Ret (Ret oncogene): (embryonic stage 16, RNA in situ) PMID:11158593; (embryonic stage 17, RNA in situ) PMID:11158593
- SP1173 (SP1173): (embryonic stage 15, RNA in situ); (embryonic stage 13, RNA in situ); 2 more
- tup (tailup): (embryonic stage 13, RNA in situ); (embryonic stage 16, RNA in situ); 2 more
